microRNA set: phosphatase activity
Species: Homo sapiens
Database: miEAA, miRPathDB GO Molecular function mature

microRNAs (14):
hsa-miR-1-3p, hsa-miR-103a-3p, hsa-miR-148a-3p, hsa-miR-15b-5p, hsa-miR-16-5p, hsa-miR-200b-3p, hsa-miR-200c-3p, hsa-miR-206, hsa-miR-3201, hsa-miR-369-3p, hsa-miR-429, hsa-miR-4791, hsa-miR-510-5p, hsa-miR-625-3p
